Organism: Aspergillus nidulans FGSC A4
Source: Gene Ontology annotations
Aspect: biological process
Evidence codes: IMP mutant phenotype

Genes annotated directly (3):
- rodA (hydrophobin rodA): acts upstream of or within, IMP PMID:2065971
- dewA (hydrophobin dewA): acts upstream of or within, IMP PMID:7651135
- wetA (developmental regulatory protein WetA): acts upstream of or within, IMP PMID:2180753

GO term: asexual spore wall assembly
The aggregation, arrangement and bonding together of a set of components to form an asexual spore wall, the specialized envelope lying outside the cell membrane of a spore derived from an asexual process. Examples of this process are found in Bacterial and Fungal species.
Identifier: GO:0042243
Synonyms: asexual spore wall formation
Parent terms: is a developmental process involved in reproduction; is a spore wall assembly; part of asexual sporulation
